# male gonad development

Organism: Rattus norvegicus
Source: Gene Ontology annotations
Aspect: biological process
Evidence codes: IBA biological aspect of ancestor; IDA direct assay; IEA electronic annotation; IEP expression pattern; IMP mutant phenotype; ISO sequence orthology; ISS sequence or structural similarity

The process whose specific outcome is the progression of the male gonad over time, from its formation to the mature structure.

Genes annotated directly (82):
- Pdgfra (platelet derived growth factor receptor alpha): involved in, IEP PMID:11870082; IEA
- Sox8 (SRY-box transcription factor 8): acts upstream of or within, ISO | involved in, ISS
- Ncoa1 (nuclear receptor coactivator 1): involved in, IEP PMID:16189181
- Inhba (inhibin subunit beta A): acts upstream of or within, ISO | involved in, ISS; IEA; ISO
- Rara (retinoic acid receptor, alpha): involved in, IDA PMID:14613895
- Ctsl (cathepsin L): involved in, IEP PMID:16135663
- Bok (BCL2 family apoptosis regulator BOK): involved in, IEP PMID:11720903
- Fer (FER tyrosine kinase): involved in, IEP PMID:12700184
- Ncoa2 (nuclear receptor coactivator 2): involved in, IEP PMID:16189181
- Inhbb (inhibin subunit beta B): involved in, IEP PMID:1634019
- Adam2 (ADAM metallopeptidase domain 2): involved in, IEP PMID:12815633; IBA
- Cyp1b1 (cytochrome P450, family 1, subfamily b, polypeptide 1): involved in, IEP PMID:19074971
- Esr1 (estrogen receptor 1): acts upstream of or within, ISO | involved in, IEP PMID:20951417
- Cyp11a1 (cytochrome P450, family 11, subfamily a, polypeptide 1): involved in, IEP PMID:18772241
- Tlr5 (toll-like receptor 5): involved in, IEP PMID:19703144
- Pdgfb (platelet derived growth factor subunit B): involved in, IEP PMID:11870082
- Ar (androgen receptor): acts upstream of or within, ISO | involved in, IBA
- Ctnna1 (catenin alpha 1): involved in, IEP PMID:7507830
- Sox9 (SRY-box transcription factor 9): acts upstream of or within, ISO | involved in, ISS; IEA; ISO
- Mfn1 (mitofusin 1): involved in, IEP PMID:14592431
- Lrp2 (LDL receptor related protein 2): involved in, ISS; ISO
- Adam6 (ADAM metallopeptidase domain 6A): involved in, IEP PMID:12815633
- Adam3 (ADAM metallopeptidase domain 3A): involved in, IEP PMID:12815633
- Cyp19a1 (cytochrome P450, family 19, subfamily a, polypeptide 1): involved in, IEP PMID:20554652
- Lhcgr (luteinizing hormone/choriogonadotropin receptor): acts upstream of or within, ISO | involved in, IBA
- Adam15 (ADAM metallopeptidase domain 15): involved in, IEP PMID:12815633
- Hnrnpa2b1 (heterogeneous nuclear ribonucleoprotein A2/B1): involved in, IEP PMID:10978504
- Crem (cAMP responsive element modulator): involved in, IEP PMID:7809053
- Rnf4 (ring finger protein 4): involved in, IEP PMID:12351196
- Rrm1 (ribonucleotide reductase catalytic subunit M1): involved in, IEP PMID:2775821
- Gfra1 (GDNF family receptor alpha 1): involved in, IEP PMID:22111653
- Cst3 (cystatin C): involved in, IEP PMID:8286570
- Ahsg (alpha-2-HS-glycoprotein): involved in, IMP PMID:6530227
- Ace (angiotensin I converting enzyme): involved in, IEP PMID:7977726; IEA; ISO
- Kdm3a (lysine demethylase 3A): involved in, IEP PMID:1793593
- Nr5a1 (nuclear receptor subfamily 5, group A, member 1): acts upstream of or within, ISO | involved in, ISS; IEA; ISO
- Ncoa3 (nuclear receptor coactivator 3): involved in, IEP PMID:16189181
- C18h18orf63 (similar to human chromosome 18 open reading frame 63): acts upstream of or within, ISO | involved in, IBA
- Srd5a2 (steroid 5 alpha-reductase 2): involved in, IEP PMID:12606426; IBA; IEA; ISO
- Inha (inhibin subunit alpha): involved in, IMP PMID:9019274
- Nr0b1 (nuclear receptor subfamily 0, group B, member 1): acts upstream of or within, ISO | involved in, IBA; ISO
- Kcnq1 (potassium voltage-gated channel subfamily Q member 1): involved in, IEP PMID:15389592
- Tnfrsf10b (TNF receptor superfamily member 10b): involved in, IEP PMID:12021051
- Esr2 (estrogen receptor 2): involved in, IEP PMID:15944240; IEP PMID:23620208
- Hnrnpa1 (heterogeneous nuclear ribonucleoprotein A1): involved in, IEP PMID:10978504
- Prps1l3 (phosphoribosyl pyrophosphate synthetase 1-like 3): involved in, IEP PMID:2168892
- Hsd3b1 (hydroxy-delta-5-steroid dehydrogenase, 3 beta- and steroid delta-isomerase 1): involved in, IEP PMID:18772241
- Tfpt (TCF3 fusion partner): involved in, IEP PMID:11606057
- Nasp (nuclear autoantigenic sperm protein): involved in, IEP PMID:22194605
- Pdgfa (platelet derived growth factor subunit A): involved in, IEP PMID:11870082
- Ace3 (angiotensin I converting enzyme (peptidyl-dipeptidase A) 3): involved in, IEA
- Kdr (kinase insert domain receptor): involved in, IDA PMID:16672722
- Hmgcs1 (3-hydroxy-3-methylglutaryl-CoA synthase 1): involved in, IEP PMID:11792726
- Nudt1 (nudix hydrolase 1): involved in, IEP PMID:10710271
- Tlr3 (toll-like receptor 3): involved in, IEP PMID:19703144
- Kcne1 (potassium voltage-gated channel subfamily E regulatory subunit 1): involved in, IEP PMID:15389592
- Fdps (farnesyl diphosphate synthase): involved in, IEP PMID:1917693
- Tnfsf10 (TNF superfamily member 10): involved in, IEP PMID:12021051
- Amhr2 (anti-Mullerian hormone receptor type 2): involved in, IEP PMID:8119126
- Srd5a1 (steroid 5 alpha-reductase 1): involved in, IEP PMID:12606426; IBA
- Tlr9 (toll-like receptor 9): involved in, IEP PMID:19703144
- Hnrnpk (heterogeneous nuclear ribonucleoprotein K): involved in, IEP PMID:30450874
- Cbl (Cbl proto-oncogene): involved in, IEP PMID:16301331
- Pitx2 (paired-like homeodomain 2): involved in, IEP PMID:21325833
- Pdgfrb (platelet derived growth factor receptor beta): involved in, IEP PMID:11870082
- Hsd17b10 (hydroxysteroid (17-beta) dehydrogenase 10): involved in, IEP PMID:12810569
- Adam5 (ADAM metallopeptidase domain 5): involved in, IEP PMID:12815633; IEP PMID:9291465; IBA
- Prps1l1 (phosphoribosyl pyrophosphate synthetase 1-like 1): involved in, IEP PMID:2168892
- Mas1 (MAS1 proto-oncogene, G protein-coupled receptor): involved in, IEP PMID:8001672
- Fshr (follicle stimulating hormone receptor): involved in, IBA; IEA; ISO
- Mmp14 (matrix metallopeptidase 14): involved in, IEP PMID:22152881
- Rnf38 (ring finger protein 38): involved in, IEP PMID:12533418
- Met (MET proto-oncogene, receptor tyrosine kinase): involved in, IEP PMID:11316747
- Fstl3 (follistatin like 3): involved in, IEP PMID:14692692
- Gdnf (glial cell derived neurotrophic factor): involved in, IEP PMID:22111653
- Kdm5a (lysine demethylase 5A): involved in, IEP PMID:24679876
- Mfn2 (mitofusin 2): involved in, IEP PMID:14592431
- Adam1a (ADAM metallopeptidase domain 1a): involved in, IEP PMID:12815633; IBA
- Lepr (leptin receptor): involved in, IEP PMID:11159367
- Jag2 (jagged canonical Notch ligand 2): involved in, IEP PMID:15292098
- Cyp17a1 (cytochrome P450, family 17, subfamily a, polypeptide 1): involved in, IEP PMID:10822021
- Star (steroidogenic acute regulatory protein): involved in, IEP PMID:18772241

Genes annotated directly: acts upstream of or within, ISO (53):
- Acvr2a (activin A receptor type 2A)
- Ago4 (argonaute RISC component 4)
- Arid5b (AT-rich interaction domain 5B)
- Aspm (assembly factor for spindle microtubules)
- Atn1 (atrophin 1)
- Axdnd1 (axonemal dynein light chain domain containing 1)
- Bax (BCL2 associated X, apoptosis regulator)
- Bcl2 (BCL2, apoptosis regulator)
- Bcl2l1 (Bcl2-like 1)
- Bcl2l11 (Bcl2-like 11)
- Bik (BCL2-interacting killer)
- Brip1 (BRCA1 interacting DNA helicase 1)
- Cd2ap (CD2-associated protein)
- Cited2 (Cbp/p300 interacting transactivator with ED-rich tail 2)
- Crkl (CRK like proto-oncogene, adaptor protein)
- Csmd1 (CUB and Sushi multiple domains 1)
- Dmrt1 (doublesex and mab-3 related transcription factor 1)
- Dnaaf3 (dynein, axonemal, assembly factor 3)
- Eif2s2 (eukaryotic translation initiation factor 2 subunit beta)
- Ercc1 (ERCC excision repair 1, endonuclease non-catalytic subunit)
- Fanca (FA complementation group A)
- Fance (FA complementation group E)
- Hmga2 (high mobility group AT-hook 2)
- Hmgb2 (high mobility group box 2)
- Hmgb2l1 (high mobility group box 2-like 1)
- Hmgb2l2 (high mobility group box 2 like 2)
- Hoxa10 (homeobox A10)
- Hoxa11 (homeobox A11)
- Hoxa9 (homeobox A9)
- Insl3 (insulin-like 3)
- Insl6 (insulin-like 6)
- Jmjd1c (jumonji domain containing 1C)
- Klhl10 (kelch-like family member 10)
- Lhx9 (LIM homeobox 9)
- Msh2 (mutS homolog 2)
- Nhlh2 (nescient helix loop helix 2)
- Patz1 (POZ (BTB) and AT hook containing zinc finger 1)
- Prdx4 (peroxiredoxin 4)
- Rbp4 (retinol binding protein 4)
- Rhobtb3 (Rho-related BTB domain containing 3)
- Rnase10 (ribonuclease A family member 10)
- Rxfp2 (relaxin family peptide receptor 2)
- Sfrp1 (secreted frizzled-related protein 1)
- Sfrp2 (secreted frizzled-related protein 2)
- Smad4 (SMAD family member 4)
- Spink2 (serine peptidase inhibitor, Kazal type 2)
- Tbc1d20 (TBC1 domain family, member 20)
- Tex11 (testis expressed 11)
- Tgfbr1 (transforming growth factor, beta receptor 1)
- Tmf1 (TATA element modulatory factor 1)
- Ubb (ubiquitin B)
- Wdr48 (WD repeat domain 48)
- Ybx3 (Y box binding protein 3)

Genes annotated directly: involved in, IEA; ISO (7):
Col9a3, Gata1, Gata4, Kitlg, Ren, Tfap2c, Wnt2b

Genes annotated directly: involved in, ISO (13):
Akr1c3, Dnaaf11, Gata3, Gata6, Gja1, Insr, Kit, Nkx3-1, Six4, Tesc, Tgfb2, Utf1, Zfp42

Genes annotated directly: involved in, IBA (12):
- Tex19.2 (testis expressed gene 19.2)
- Tex19.1 (testis expressed 19.1)
- Adam24 (ADAM metallopeptidase domain 24)
- Adam34l (a disintegrin and metalloprotease domain 34-like)
- Adam21 (ADAM metallopeptidase domain 21)
- Adam32 (ADAM metallopeptidase domain 32)
- Adam25 (ADAM metallopeptidase domain 25)
- Adam34 (a disintegrin and metallopeptidase domain 34)
- Adam29 (ADAM metallopeptidase domain 29)
- Adam1b (a disintegrin and metallopeptidase domain 1b)
- Adam26a (a disintegrin and metallopeptidase domain 26A)
- Adam30 (ADAM metallopeptidase domain 30)

Genes annotated directly: acts upstream of or within, ISO | involved in, ISO (6):
- Fgf9 (fibroblast growth factor 9)
- Sry (sex determining region Y)
- Wt1 (WT1 transcription factor)
- Wnt4 (Wnt family member 4)
- Wnt5a (Wnt family member 5A)
- Sry3b2 (sex-determining region Y protein 3B2)

Further genes annotated to more specific terms (43):
- Adrm1 (ADRM1 26S proteasome ubiquitin receptor)
- Ccnd1 (cyclin D1)
- Sox3 (SRY-box transcription factor 3)
- Nr3c1 (nuclear receptor subfamily 3, group C, member 1)
- Dhh (desert hedgehog signaling molecule)
- Hsd3b2 (hydroxy-delta-5-steroid dehydrogenase, 3 beta- and steroid delta-isomerase 2)
- Rec8 (REC8 meiotic recombination protein)
- Adgrg1 (adhesion G protein-coupled receptor G1)
- Sgpl1 (sphingosine-1-phosphate lyase 1)
- Amh (anti-Mullerian hormone)
- Nup210l (nucleoporin 210-like)
- Safb2 (scaffold attachment factor B2)
- Akap9 (A-kinase anchoring protein 9)
- Gmnc (geminin coiled-coil domain containing)
- Ing2 (inhibitor of growth family, member 2)
- Bcl2l2 (Bcl2-like 2)
- Flna (filamin A)
- Odad3 (outer dynein arm docking complex subunit 3)
- Arid4a (AT-rich interaction domain 4A)
- Arid4b (AT-rich interaction domain 4B)
- Sf1 (splicing factor 1)
- Rad21l1 (RAD21 cohesin complex component like 1)
- Spata2 (spermatogenesis associated 2)
- Atrx (ATRX, chromatin remodeler)
- Icam1 (intercellular adhesion molecule 1)
- Fshb (follicle stimulating hormone subunit beta)
- Nkx2-1 (NK2 homeobox 1)
- Nr5a2 (nuclear receptor subfamily 5, group A, member 2)
- Ntrk1 (neurotrophic receptor tyrosine kinase 1)
- Kif18a (kinesin family member 18A)
- Itgb1 (integrin subunit beta 1)
- Rab13 (RAB13, member RAS oncogene family)
- Sgms1 (sphingomyelin synthase 1)
- Mgst1 (microsomal glutathione S-transferase 1)
- Ccno (cyclin O)
- Hsd17b3 (hydroxysteroid (17-beta) dehydrogenase 3)
- Fndc3a (fibronectin type III domain containing 3a)
- Tcf21 (transcription factor 21)
- Hsd17b4 (hydroxysteroid (17-beta) dehydrogenase 4)
- Sdc1 (syndecan 1)
- Mcidas (multiciliate differentiation and DNA synthesis associated cell cycle protein)
- Plekha1 (pleckstrin homology domain containing A1)
- Map7 (microtubule-associated protein 7)

Identifier: GO:0008584
Synonyms: testicular development; testis development
Parent terms: is a gonad development; part of development of primary male sexual characteristics
Child terms with annotated genes: Leydig cell differentiation (20); Sertoli cell differentiation (36); Sertoli cell proliferation (7); seminiferous tubule development (28)
